# protein tyrosine kinase activity

Organism: Dictyostelium discoideum
Source: Gene Ontology annotations
Aspect: molecular function
Evidence codes: IBA biological aspect of ancestor; IDA direct assay; IEA electronic annotation; ISS sequence or structural similarity

Catalysis of the reaction: ATP + a protein tyrosine = ADP + protein tyrosine phosphate.

Genes annotated directly (13):
- splB (protein kinase, TKL group): enables, IDA PMID:1972546; IDA (has input dstC; part of response to differentiation-inducing factor 1) PMID:22699506; IDA (has input dstC; part of cellular response to sorbitol) PMID:25143406; IEA
- splA (CZAK family protein kinase): enables, IDA PMID:1972546; IEA
- pyk4 (CZAK family protein kinase): enables, IDA (has input gskA) PMID:21205787; IDA PMID:8898113; IDA (has input pyk4) PMID:8898113; IEA
- drkC (DRK subfamily protein kinase): enables, IDA PMID:17664333; IEA
- yakA (DYRK family protein kinase): enables, IBA; IEA
- zakA (CZAK family protein kinase): enables, IDA (has input zakA) PMID:10571182; IDA (has output gskA) PMID:10571182; IEA
- drkA (DRK subfamily protein kinase): enables, IDA (has input dstA; part of response to cAMP) PMID:31002205; IEA
- pyk3 (DPYK family protein kinase): enables, IDA (has input dstC; part of cellular response to sorbitol) PMID:24587195; IDA (has input dstC; part of cellular response to sorbitol) PMID:25143406; IDA PMID:8898113; IEA
- mekA (MAP kinase kinase): enables, ISS; IEA
- DDB_G0291842 (WEE1 family protein kinase): enables, ISS
- DDB_G0277539 (WEE1 family protein kinase): enables, IBA
- shkA (SH2 domain-containing protein): enables, IDA PMID:11274054; IEA
- twfA (A6 family protein kinase): enables, ISS

Genes annotated directly: enables, IEA (13):
DDB_G0283397 DDB_G0285463 DDB_G0290471 drkB dyrk1 dyrk2 qkgA-1 qkgA-2 roco11 roco4 shkC shkD shkE

Further genes annotated to more specific terms (1):
- DDB_G0284881 (hypothetical protein)

Identifier: GO:0004713
Synonyms: protein-tyrosine kinase activity
Parent terms: is a protein kinase activity
Child terms with annotated genes: transmembrane receptor protein tyrosine kinase activity (1); non-membrane spanning protein tyrosine kinase activity (5)
